Gene set: abnormal urinary bladder morphology
Species: Mus musculus (genes given as human orthologs)
Database: Harmonizome dataset MPO Gene-Phenotype Associations
Description: any structural anomaly of the distensible musculomembranous organ that serves to collect and store urine excreted by the kidneys (Mammalian Phenotype Ontology, MP_0000538)
Link: http://www.informatics.jax.org/searches/Phat.cgi?id=MP:0000538
Set type: phenotype
Association: gene-phenotype associations from phenotyping studies of knockout mice
Measurement: association by various assays depending on phenotype

Genes (37):
HOXA13, WNT5A, PCSK5, GSTK1, ATP6V0A4, UOX, DACT1, CHRM3, SGPL1, GFRA1, DMTF1, DHCR7, PDGFB, AGA, SGSH, HTR3A, MYH11, AR, NEU1, NMNAT2, CHRNB4, CACNA2D1, TP63, SESTD1, AHR,
OTC, GREM1, FBN1, ITGB4, RET, APRT, LAMC2, ESR2, CALD1, MCOLN1, SLC7A9, CHRNA3
